# RP11-805J14.5

Organism: Homo sapiens
Source: miEAA, NPInter precursor

microRNAs (2):
- hsa-mir-191
- hsa-mir-122
